# GOCC_CLATHRIN_COAT_OF_TRANS_GOLGI_NETWORK_VESICLE

Organism: Mus musculus
Source: MSigDB 2026.2.Mm, GO cellular component

clathrin coat of trans-Golgi network vesicle

Members (17):
- Aftph (aftiphilin)
- Ap1b1 (adaptor protein complex AP-1, beta 1 subunit)
- Ap1g1 (adaptor protein complex AP-1, gamma 1 subunit)
- Ap1g2 (adaptor protein complex AP-1, gamma 2 subunit)
- Ap1m1 (adaptor-related protein complex AP-1, mu subunit 1)
- Ap1m2 (adaptor protein complex AP-1, mu 2 subunit)
- Ap1s1 (adaptor protein complex AP-1, sigma 1)
- Ap1s2 (adaptor-related protein complex 1, sigma 2 subunit)
- Ap1s3 (adaptor-related protein complex AP-1, sigma 3)
- Ap2b1 (adaptor-related protein complex 2, beta 1 subunit)
- Clba1 (clathrin binding box of aftiphilin containing 1)
- Clta (clathrin light chain A)
- Cltb (clathrin light chain B)
- Cltc (clathrin heavy chain)
- Oca2 (oculocutaneous albinism II)
- Slc18a3 (solute carrier family 18 (vesicular monoamine), member 3)
- Synrg (synergin, gamma)

Exact source: GO:0030130
